Compound: PD216799
Species: Homo sapiens
Database: Probes & Drugs

Targets (4):
- AR (androgen receptor): cellular pActivity 6.06
- SKN-1: biochemical pActivity 5.26
- KDM4E (lysine demethylase 4E): biochemical pActivity 4.6
- FTL (ferritin light chain): biochemical pActivity 4.6
